Organism: Oryza sativa
Source: Plant Cell Marker DataBase
Tissue: root

Markers, experimental evidence (31):
- LOC4349991 (uncharacterized LOC4349991): PMID 32943451, 33824350
- LOC4338282 (germin-like protein 5-1): PMID 32943451, 33824350
- LOC4335760 (uncharacterized LOC4335760): PMID 32943451, 33824350
- LOC4344047 (dirigent protein 5): PMID 32943451, 33824350
- LOC4346228 (RHOMBOID-like protein 2): PMID 32943451, 33824350
- LOC4329531 (uncharacterized LOC4329531): PMID 32943451, 33824350
- LOC4331925 (cytochrome b561 and DOMON domain-containing protein At2g04850): PMID 32943451, 33824350
- LOC4349342 (QWRF motif-containing protein 7): PMID 32943451, 33824350
- LOC4349933 (dirigent protein 22): PMID 32943451, 33824350
- LOC4342185 (peroxidase 1-like): PMID 32943451, 33824350
- LOC4347093 (cellulose synthase A catalytic subunit 9 [UDP-forming]-like): PMID 32943451, 33824350
- LOC4326135 (lysine-rich arabinogalactan protein 19): PMID 32943451, 33824350
- LOC4333114 (COBRA-like protein 5): PMID 32943451, 33824350
- LOC4334574 (protein trichome birefringence-like 33): PMID 32943451, 33824350
- LOC4337582 (cysteine protease XCP2): PMID 32943451, 33824350
- LOC4340504 (blue copper protein): PMID 32943451, 33824350
- LOC4334798 (chemocyanin): PMID 32943451, 33824350
- LOC4335292 (receptor homology region, transmembrane domain- and RING domain-containing protein 6): PMID 32943451, 33824350
- LOC4342677 (uncharacterized LOC4342677): PMID 32943451, 33824350
- LOC4337732 (peroxidase 5): PMID 32943451, 33824350
- LOC4348853 (cellulose synthase A catalytic subunit 7 [UDP-forming]-like): PMID 32943451, 33824350
- LOC4323845 (cysteine protease XCP2): PMID 32943451, 33824350
- LOC4324060 (fasciclin-like arabinogalactan protein 11): PMID 32943451, 33824350
- LOC4327501 (laccase-13-like): PMID 32943451, 33824350
- LOC4325401 (probable NADPH:quinone oxidoreductase 2): PMID 32943451, 33824350
- LOC4346676 (microtubule-destabilizing protein 60): PMID 32943451, 33824350
- LOC4324625 (cellulose synthase A catalytic subunit 4 [UDP-forming]-like): PMID 32943451, 33824350
- LOC9272626 (uncharacterized LOC9272626): PMID 32943451, 33824350
- LOC4330623 (basic blue protein): PMID 32943451, 33824350
- LOC4331856 (UDP-glucuronate:xylan alpha-glucuronosyltransferase 2): PMID 32943451, 33824350
- LOC9266866 (blue copper protein): PMID 32943451, 33824350

Markers, scrna-seq evidence (563):
LOC_Os08g02410, LOC4324341, LOC_Os01g40840, LOC4349718, LOC_Os05g46350, LOC4326148, LOC4334610, LOC4330367, LOC4349213, LOC4327614, LOC4336841, LOC4325154, LOC4330264, LOC4324324, LOC9268769, LOC4343352, LOC_Os07g38000, LOC4339524, LOC4345656, LOC4335509, LOC_Os12g08760, LOC4326700, LOC4331206, LOC_Os04g33760, LOC107277808,
LOC4344435, OsLAC21, LOC_Os08g42010, LOC107276426, LOC4347194, LOC4333101, LOC_Os04g28090, LOC4325366, LOC4339649, LOC4350285, LOC4336972, LOC_Os05g41670, LOC4350206, LOC_Os07g37850, LOC_Os10g38900, LOC4340909, LOC4339750, LOC4348612, LOC4333060, LOC4342516, LOC4325399, LOC_Os04g56690, LOC4351401, LOC4333957, LOC4328745,
LOC4327581, LOC_Os02g55080, LOC107278761, LOC4351245, LOC_Os02g07930, LOC4334951, LOC4343794, LOC_Os01g42190, LOC_Os05g02190, LOC_Os01g45910, LOC4330205, LOC_Os02g17870, LOC4338948, LOC9269470, LOC4327500, LOC4334540, LOC4330110, Os04g0464750, LOC4336800, LOC136356138, LOC4337739, LOC_Os03g18690, LOC_Os03g08730, LOC4327580, LOC_Os04g51310,
LOC4352813, LOC4337540, LOC4352777, LOC4339225, LOC4335479, LOC_Os04g57390, LOC_Os01g59160, LOC4351614, LOC_Os06g09820, LOC4336290, Os10g0345701, LOC9269929, LOC_Os01g32964, LOC_Os11g07280, LOC4339612, LOC4339083, LOC_Os03g30250, LOC4344084, LOC4343708, LOC4345648, LOC4349016, LOC4343224, LOC_Os07g02210, Os01g0778500, LOC4344324,
LOC_Os01g69130, LOC4325177, LOC4348659, LOC136351154, LOC_Os04g58720, LOC4346910, LOC9267919, LOC4346130, LOC4351745, LOC4343942, LOC4349145, LOC4349806, LOC_Os10g25360, LOC_Os03g20330, LOC4326587, LOC_Os07g07490, LOC4350420, LOC4336406, LOC4334948, LOC4349384, LOC4328772, LOC4326524, LOC_Os07g05700, LOC4335766, LOC_Os02g03850,
LOC4350260, LOC4334927, LOC4347982, LOC_Os08g43060, LOC_Os03g52770, LOC112936075, LOC4326670, LOC9270876, LOC4350656, LOC_Os09g10820, LOC4335770, LOC4351321, Os07g0511400, LOC4336644, Os09g0397800, LOC4327571, LOC4337412, LOC4344173, LOC107280052, LOC_Os08g23110, LOC_Os01g55170, LOC_Os05g18660, LOC4337446, LOC4333669, KIN14H,
LOC9270381, Os11g0488400, LOC4329005, LOC4332528, LOC4336299, LOC4330654, LOC4326704, LOC_Os03g31320, LOC4339853, LOC4343419, LOC_Os01g45439, LOC9270299, Os10g0398600, LOC4332407, LOC_Os05g03750, Os03g0852000, LOC4351859, LOC4327432, LOC_Os10g40824, LOC4350320, LOC4347255, LOC4345659, LOC4352759, OsNPF8.1, LOC_Os03g07080,
LOC_Os04g48230, LOC4349999, LOC_Os03g20730, Os04g0534200, LOC4349567, LOC4351297, LOC4330462, Os05g0386700, LOC107277913, LOC4330341, LOC4334915, LOC_Os07g33240, LOC_Os08g12850, LOC4351553, LOC_Os04g45800, LOC4325891, LOC_Os01g33060, LOC4327993, LOC9269133, LOC_Os02g04260, OsRLCK325, LOC_Os06g48160, LOC_Os11g19290, LOC4351276, LOC_Os02g48740,
LOC4337554, LOC4351341, LOC4351923, LOC4334675, LOC4343605, Os10g0492400, LOC4343627, LOC134413643, LOC4336146, LOC4326986, LOC4340590, LOC4351486, LOC4335723, LOC_Os07g14280, LOC4337488, LOC_Os09g38560, LOC_Os08g06470, LOC_Os02g56960, LOC_Os02g37880, LOC_Os01g31810, LOC4347489, LOC4338521, LOC4333369, LOC107278137, LOC_Os03g30934,
LOC4348468, LOC4349934, LOC4338700, LOC_Os01g47630, LOC4325695, LOC_Os07g12630, LOC_Os03g05830, LOC4331479, LOC107277541, LOC_Os06g09570, LOC4329781, LOC4324293, LOC_Os03g43890, LOC_Os04g05050, LOC4330842, LOC9266196, LOC4327420, LOC_Os10g31850, LOC_Os02g55370, LOC9268476, LOC_Os04g48050, Os12g0225900, LOC4347055, LOC4332136, LOC4328060,
LOC4336249, LOC_Os01g41630, LOC4336761, LOC4330485, LOC4331422, LOC4341121, LOC4347050, LOC4351846, LOC_Os01g42030, LOC4333524, LOC_Os12g16650, LOC107278351, LOC4344465, LOC9267667, LOC4332654, LOC4327088, LOC4336182, LOC9272032, LOC4349885, LOC_Os10g30890, LOC4338267, LOC4343233, LOC4334573, LOC9268059, LOC4340513,
LOC4325104, LOC4326588, LOC_Os01g12440, LOC4341690, LOC4329826, LOC4337541, LOC4341935, LOC_Os05g48030, LOC4330924, LOC4327219, LOC_Os03g61990, LOC4351908, LOC4347483, LOC4346888, LOC_Os06g39760, LOC4330490, LOC_Os02g40690, LOC4331817, LOC4347599, LOC_Os01g68750, LOC4337935, LOC4337646, LOC4324006, LOC4336500, LOC4346009,
LOC4351728, LOC_Os08g37432, LOC_Os02g40880, LOC4325218, LOC4327169, LOC4329932, LOC_Os09g20940, LOC4351277, LOC_Os07g31450, LOC_Os06g09550, LOC4339223, LOC4332345, LOC_Os05g14170, LOC4344687, LOC4337077, LOC4345164, LOC_Os03g50160, LOC_Os02g57510, LOC4336740, LOC4348697, LOC4329087, OsCDT5, LOC_Os05g47470, LOC4337405, LOC4328366,
Os03g0675500, LOC9270735, LOC_Os09g38740, LOC4345203, LOC_Os06g21600, LOC4342032, LOC_Os02g32030, LOC4336952, LOC4338760, LOC_Os03g60350, LOC4352652, LOC_Os07g09510, LOC_Os09g33986, LOC4343268, LOC4331729, LOC4344514, LOC_Os06g46340, LOC4347642, LOC4331843, CPK23, LOC4344655, LOC_Os10g36340, LOC_Os04g48820, LOC_Os02g28220, LOC4337456,
LOC4337901, LOC4331687, LOC4349479, LOC_Os10g35870, LOC_Os03g16874, LOC_Os12g44310, LOC107276084, LOC_Os01g55500, LOC_Os07g09680, LOC4336471, LOC_Os05g27660, LOC9266588, LOC_Os03g18580, LOC4340163, LOC_Os03g61950, LOC4343386, LOC4333544, LOC_Os01g71010, LOC4331957, LOC4339109, LOC4328822, LOC4338007, LOC4334289, LOC_Os12g40510, LOC4327298,
LOC_Os09g04110, LOC4347918, LOC4341317, LOC_Os07g10490, LOC4339001, LOC_Os04g02820, LOC_Os04g58700, LOC4336743, LOC_Os01g10020, LOC_Os03g19530, LOC4334862, LOC9271151, LOC4337890, LOC_Os02g33770, LOC_Os06g48780, LOC107278085, LOC_Os03g16570, LOC9272205, LOC4324809, LOC4340492, LOC_Os05g14740, LOC_Os03g40180, LOC_Os02g37080, LOC4336519, LOC4344425,
LOC4327936, LOC4347193, LOC9270027, LOC_Os03g27770, LOC_Os08g39880, LOC4330197, LOC4337979, LOC4327635, LOC4351541, LOC4339006, LOC4324244, LOC4336017, LOC_Os05g31780, LOC4347051, LOC_Os02g14780, LOC4338378, LOC4343121, LOC4333667, LOC4350564, LOC4341238, LOC_Os09g30506, LOC4331926, LOC_Os07g01150, LOC4324972, LOC4352571,
Os05g0345175, Os07g0627600, LOC4344008, LOC4324526, LOC4348299, LOC9272541, LOC4332578, LOC4327872, LOC4339201, LOC4326684, LOC_Os08g03640, LOC4349583, LOC4348864, LOC4335999, LOC_Os08g44750, LOC4332067, LOC_Os05g41480, LOC4334908, LOC4339611, LOC112935994, LOC_Os09g02700, LOC4346672, LOC4348259, LOC_Os01g12460, LOC_Os11g36060,
LOC4324612, LOC4349785, LOC4333579, LOC4347972, LOC4345582, LOC4347722, LOC4346762, LOC4331642, LOC4341281, LOC4327079, LOC4332884, LOC9266485, LOC_Os06g50120, LOC4349217, LOC4327476, LOC_Os09g12530, LOC_Os06g08180, LOC4324048, LOC4352553, LOC4334835, LOC4339977, LOC4332319, Os08g0331000, LOC4329544, LOC4329144,
LOC4326680, LOC112936018, LOC4341549, LOC9270493, LOC4347519, LOC4342932, LOC4325916, LOC4330366, LOC4345580, LOC4347424, LOC4336258, LOC4338974, Os06g0676900, LOC_Os01g70940, LOC_Os07g06820, LOC4330497, LOC_Os03g47350, LOC_Os01g61580, LOC_Os07g33898, LOC136351939, LOC4341180, LOC4330517, LOC4351645, LOC4331375, LOC4346293,
LOC4332352, LOC4332827, LOC4343845, LOC4337701, LOC4346274, LOC4337837, LOC_Os02g57220, LOC4351185, LOC_Os04g35520, LOC4349662, LOC_Os02g51750, LOC4331389, LOC4348923, LOC107276614, LOC_Os02g08190, LOC4332502, LOC4332556, LOC_Os09g30474, LOC4344665, LOC4350174, Os02g0782900, LOC4325390, LOC4332318, LOC4332934, LOC4332724,
LOC_Os11g42790, LOC_Os07g41790, LOC_Os05g36090, LOC4335724, LOC4325689, LOC4339780, LOC4345074, LOC4331995, LOC4346446, LOC4335039, LOC4339693, LOC4342407, LOC_Os02g43750, Os10g0568200, LOC_Os06g46590, LOC4334565, LOC107277686, Os01g0159250, LOC_Os01g26130, LOC4324241, LOC4342572, LOC4342007, LOC4346379, LOC4334189, Os05g0588300,
LOC4341859, LOC_Os10g02584, LOC_Os01g64680, LOC4330389, LOC4338922, LOC4327411, LOC4335980, LOC4343146, LOC4331345, LOC_Os01g45700, LOC_Os03g53230, LOC4332725, LOC_Os03g26200

Cell type: xylem, root
Plant Ontology: PO:0005352
